Organism: Homo sapiens
Source: Harmonizome dataset Reactome Pathways 2024
Set type: pathway
Association: protein-pathway associations from curated pathways
Measurement: association by literature curation

Genes (25):
CNOT1, CNOT10, CNOT11, CNOT12, CNOT2, CNOT3, CNOT4, CNOT6, CNOT6L, CNOT7, CNOT8, CNOT9, EIF4A1, EIF4A2, EIF4A3, EIF4B, EIF4E, EIF4G1, PABPC1, PAIP1, PAN2, PAN3, PARN, TUT4, TUT7

Gene list: Deadenylation of mRNA
Link: https://reactome.org/PathwayBrowser/#/R-HSA-429947
